# cleft palate

Organism: Xenopus laevis
Source: Alliance of Genome Resources disease annotations
Evidence codes: IEA electronic annotation

An orofacial cleft characterized by a fissure of the soft and/or hard palate, due to faulty fusion of the two plates of the skull that form the hard palate.

Associated genes (30):
- nectin1.S (nectin cell adhesion molecule 1 S homeolog): implicated via orthology, IEA based on NECTIN1 (Hsa)
- acvr1.S (activin A receptor type 1 S homeolog): implicated via orthology, IEA based on ACVR1 (Hsa)
- sdc2.L (syndecan 2 L homeolog): implicated via orthology, IEA based on SDC2 (Hsa)
- msx1.L (msh homeobox 1 L homeolog): implicated via orthology, IEA based on MSX1 (Hsa)
- sdc2.S (syndecan 2 S homeolog): implicated via orthology, IEA based on SDC2 (Hsa)
- ror2.L (receptor tyrosine kinase like orphan receptor 2 L homeolog): implicated via orthology, IEA based on ROR2 (Hsa)
- mthfd1.L (methylenetetrahydrofolate dehydrogenase (NADP+ dependent) 1, methenyltetrahydrofolate cyclohydrolase, formyltetrahydrofolate synthetase L homeolog): implicated via orthology, IEA based on MTHFD1 (Hsa)
- hoxa2.S (homeobox A2 S homeolog): implicated via orthology, IEA based on HOXA2 (Hsa)
- kdm1a.L (lysine (K)-specific demethylase 1A L homeolog): implicated via orthology, IEA based on KDM1A (Hsa)
- lrrc32.2.L (leucine rich repeat containing 32, gene 2 L homeolog): implicated via orthology, IEA based on LRRC32 (Hsa)
- msx1.S (msh homeobox 1 S homeolog): implicated via orthology, IEA based on MSX1 (Hsa)
- flnb.L (filamin B L homeolog): implicated via orthology, IEA based on FLNB (Hsa)
- irf6.2.S (interferon regulatory factor 6, gene 2 S homeolog): implicated via orthology, IEA based on IRF6 (Hsa)
- tbx22.S (T-box 22 S homeolog): implicated via orthology, IEA based on TBX22 (Hsa)
- meis2.S (Meis homeobox 2 S homeolog): implicated via orthology, IEA based on MEIS2 (Hsa)
- meis2.L (Meis homeobox 2 L homeolog): implicated via orthology, IEA based on MEIS2 (Hsa)
- lrrc32.S (leucine rich repeat containing 32, gene 1 S homeolog): implicated via orthology, IEA based on LRRC32 (Hsa)
- kdm1a.S (lysine (K)-specific demethylase 1A S homeolog): implicated via orthology, IEA based on KDM1A (Hsa)
- gdf6.L (growth differentiation factor 6 L homeolog): implicated via orthology, IEA based on GDF6 (Hsa)
- col2a1.S (collagen, type II, alpha 1 S homeolog): implicated via orthology, IEA based on COL2A1 (Hsa)
- tbx22.L (T-box 22 L homeolog): implicated via orthology, IEA based on TBX22 (Hsa)
- acvr1.L (activin A receptor type 1 L homeolog): implicated via orthology, IEA based on ACVR1 (Hsa)
- gdf6.S (growth differentiation factor 6 S homeolog): implicated via orthology, IEA based on GDF6 (Hsa)
- col2a1.L (collagen, type II, alpha 1 L homeolog): implicated via orthology, IEA based on COL2A1 (Hsa)
- ror2.S (receptor tyrosine kinase like orphan receptor 2 S homeolog): implicated via orthology, IEA based on ROR2 (Hsa)
- nectin1.L (nectin cell adhesion molecule 1 L homeolog): implicated via orthology, IEA based on NECTIN1 (Hsa)
- hoxa2.L (homeobox A2 L homeolog): implicated via orthology, IEA based on HOXA2 (Hsa)
- lrrc32.L (leucine rich repeat containing 32, gene 1 L homeolog): implicated via orthology, IEA based on LRRC32 (Hsa)
- irf6.S (interferon regulatory factor 6 S homeolog): implicated via orthology, IEA based on IRF6 (Hsa)
- irf6.2.L (interferon regulatory factor 6, gene 2 L homeolog): implicated via orthology, IEA based on IRF6 (Hsa)

Further genes annotated to more specific terms (28):
stac3.L, grhl3.L, alx1.L, tp63.S, tubb.S, nedd4l.S, ctnnd1.L, mid1.L, cdh1.S, nedd4l.L, yap1.L, yap1.S, tp63.L, stac3.S, tubb.L, grhl3.S, piezo2.L, mid1.S, piezo2.S, foxe1.L, mapre2.S, ripk4.S, foxe1.S, cdh1.L, mapre2.L,
alx1.S, ripk4.L, chuk.S

Identifier: DOID:674
Synonyms: cleft palates; CP; CPI; palatoschisis; uranostaphyloschisis
Parent terms: is a orofacial cleft; is a Jaw Abnormalities; is a Mouth Abnormalities
Child terms with annotated genes: Bamforth-Lazarus syndrome (2); popliteal pterygium syndrome (6); Van der Woude syndrome (5); Rapp-Hodgkin syndrome (2); congenital myopathy 13 (2); X-linked cleft palate with or without ankyloglossia (2); EEC syndrome (2); periventricular nodular heterotopia 7 (2); Kniest dysplasia (2); blepharocheilodontic syndrome (3); Opitz GBBB syndrome (2); frontonasal dysplasia 3 (2); ankyloblepharon-ectodermal defects-cleft lip/palate syndrome (2); uveal coloboma-cleft lip and palate-intellectual disability (2); distal arthrogryposis type 3 (2); cleft palate, cardiac defects, and intellectual disability (2); multiple benign circumferential skin creases on limbs (4); Larsen syndrome (1)
